Organism: Pseudomonas aeruginosa PAO1
Source: Gene Ontology annotations
Aspect: biological process
Evidence codes: IBA biological aspect of ancestor

Genes annotated directly (1):
- PA4645 (hypoxanthine-guanine phosphoribosyltransferase): involved in, IBA

GO term: IMP salvage
Any process which produces inosine monophosphate from derivatives of it, without de novo synthesis.
Identifier: GO:0032264
Parent terms: is a IMP biosynthetic process; is a purine ribonucleotide salvage
